Disease: Leber congenital amaurosis 19
Species: Xenopus laevis
Database: Alliance of Genome Resources disease annotations
Description: A Leber congenital amaurosis that has material basis in mutation in the USP45 gene on chromosome 6q16.
Identifier: DOID:0081169
Synonyms: LCA19
Parent terms: is a Leber congenital amaurosis
Evidence codes: IEA electronic annotation

Associated genes (1):
- usp45.L (ubiquitin specific peptidase 45 L homeolog): implicated via orthology, IEA based on USP45 (Hsa)
